Muscle-capillary endothelial cell
Homo sapiens, Harmonizome dataset Tabula Sapiens Gene-Cell Associations

capillary endothelial cell from muscle associated with CL_0002144 (Tabula Sapiens)

Set type: cell type
Association: gene-cell type associations by differential expression of gene across cell types
Measurement: gene expression by RNA-seq

Genes (100):
PKD1L1, HSPA1A, KIF25, TNFRSF10D, MSX1, DPRX, HSPA1B, FADS3, CCL2, CLIC5, SLCO4A1, SOX7, TCF15, RNF125, C1QTNF9, ICAM4, SERTAD1, SEMA4C, HSPA1L, CXCL2, FUT1, NHERF2, APOLD1, LSMEM1, GPIHBP1,
F8, IZUMO1, KANK3, SOCS3, ZNF442, ISLR2, HECW2, CA8, DOCK6, DLL4, EMCN, IDO1, ICAM2, DACH1, NSUN6, NOTCH4, HCRTR1, RASGRF2, ABLIM3, FAM124B, SLC9C1, FLT1, IRF1, CAV1, CDH5,
USHBP1, DNAJA1, GNG11, ITGA1, C1QTNF9B, SCN3B, ESAM, SLC2A3, THBD, ST6GALNAC3, SCARF1, PLK2, CLDN5, PLEKHG1, RASIP1, SYNE1, C2CD4B, DNAJB1, LNX1, MCF2L, PIK3R3, NEDD9, INTS6, ZC3HAV1, LRRC32,
PCDH12, EGFL7, DNAJB4, SYN2, RGCC, ADGRF5, TINAGL1, SOX17, GFOD1, SHROOM4, PPFIBP1, CD36, CAV2, GIMAP6, STOM, BTNL9, GBP4, SEC14L1, HEXIM1, CLEC14A, IFI27, TSPAN18, PTPRB, IER5, CCDC85A
